# negative regulation of skeletal muscle acetylcholine-gated channel clustering

Organism: Rattus norvegicus
Source: Gene Ontology annotations
Aspect: biological process
Evidence codes: ISO sequence orthology; ISS sequence or structural similarity

Any process that stops, prevents or reduces the frequency, rate or extent of skeletal muscle acetylcholine-gated channel clustering.

Genes annotated directly (1):
- Fzd9 (frizzled class receptor 9): involved in, ISS; ISO

Identifier: GO:1904394
Synonyms: down regulation of skeletal muscle acetylcholine-gated channel clustering; down regulation of skeletal muscle AChR clustering; down regulation of skeletal muscle nicotinic acetylcholine receptor clustering; down-regulation of skeletal muscle acetylcholine-gated channel clustering; down-regulation of skeletal muscle AChR clustering; down-regulation of skeletal muscle nicotinic acetylcholine receptor clustering
Parent terms: is a negative regulation of receptor clustering; is a regulation of skeletal muscle acetylcholine-gated channel clustering
Regulates: negatively regulates skeletal muscle acetylcholine-gated channel clustering
